# RSF2 (Rsf2p)

Organism: Saccharomyces cerevisiae
Source: TFLink, small-scale evidence

Targets (7):
- COX4 (cytochrome c oxidase subunit IV): reverse transcription pcr [Yeastract]; PMID 24170807, 16208474
- GUT1 (glycerol kinase): reverse transcription pcr [Yeastract]; PMID 24170807, 16208474
- GUT2 (glycerol-3-phosphate dehydrogenase): reverse transcription pcr [Yeastract]; PMID 24170807, 16208474
- MRP13 (mitochondrial 37S ribosomal protein mS44 MRP13): reverse transcription pcr [Yeastract]; PMID 24170807, 16208474
- OLI1 (F0 ATP synthase subunit c): reverse transcription pcr [Yeastract]; PMID 24170807, 16208474
- RPO41 (DNA-directed RNA polymerase): array technology/partial DNA sequence identification by hybridization,reverse transcription pcr [Yeastract]; PMID 24170807, 16208474
- RSF1 (Rsf1p): reverse transcription pcr [Yeastract]; PMID 24170807, 16208474
